Organism: Homo sapiens
Source: LncTarD

Positively regulated targets (1):
- CCNA1 (cyclin A1): Prostate cancer, cell cycle(+);cell proliferation(+);apoptosis process(-); PMID 31012142

Regulator (lncRNA or gene): LINC00304 (long independently transcribed non-coding RNA 304)
